Organism: Homo sapiens
Source: miEAA, miRBase Cluster precursor

microRNAs (2):
- hsa-mir-4659a
- hsa-mir-4659b

microRNA set: chr8 6745164 6745240
